Organism: Homo sapiens
Source: miEAA, GO Annotations indirect mature

microRNAs (15):
hsa-miR-4649-3p, hsa-miR-940, hsa-miR-6771-5p, hsa-miR-6884-5p, hsa-miR-485-5p, hsa-miR-3929, hsa-miR-4722-5p, hsa-miR-665, hsa-miR-6746-5p, hsa-miR-7160-5p, hsa-miR-4478, hsa-miR-6893-5p, hsa-miR-25-5p, hsa-miR-1827, hsa-miR-6808-5p

microRNA set: neuromedin U binding (GO:0042924)
